long-chain fatty acid omega-hydroxylase activity (GO:0102033)
Homo sapiens, miEAA, GO Annotations indirect mature

microRNAs (98):
- hsa-miR-1231
- hsa-miR-1270
- hsa-miR-1277-5p
- hsa-miR-1293
- hsa-miR-155-5p
- hsa-miR-190a-3p
- hsa-miR-200a-5p
- hsa-miR-200b-3p
- hsa-miR-200b-5p
- hsa-miR-200c-3p
- hsa-miR-211-3p
- hsa-miR-223-5p
- hsa-miR-26b-5p
- hsa-miR-296-3p
- hsa-miR-3120-5p
- hsa-miR-3127-5p
- hsa-miR-3136-5p
- hsa-miR-3154
- hsa-miR-3185
- hsa-miR-3191-5p
- hsa-miR-342-3p
- hsa-miR-363-5p
- hsa-miR-3664-5p
- hsa-miR-3665
- hsa-miR-369-3p
- hsa-miR-374a-5p
- hsa-miR-374b-5p
- hsa-miR-374c-5p
- hsa-miR-377-3p
- hsa-miR-377-5p
- hsa-miR-3924
- hsa-miR-410-3p
- hsa-miR-4270
- hsa-miR-4279
- hsa-miR-4288
- hsa-miR-429
- hsa-miR-4294
- hsa-miR-4439
- hsa-miR-4441
- hsa-miR-4483
- hsa-miR-4513
- hsa-miR-4514
- hsa-miR-452-5p
- hsa-miR-4668-5p
- hsa-miR-4676-3p
- hsa-miR-4677-3p
- hsa-miR-4679
- hsa-miR-4680-5p
- hsa-miR-4683
- hsa-miR-4690-5p
- hsa-miR-4692
- hsa-miR-4736
- hsa-miR-4747-5p
- hsa-miR-4768-5p
- hsa-miR-4781-3p
- hsa-miR-501-3p
- hsa-miR-5011-5p
- hsa-miR-502-3p
- hsa-miR-506-5p
- hsa-miR-511-3p
- hsa-miR-5196-5p
- hsa-miR-541-3p
- hsa-miR-5580-3p
- hsa-miR-5692b
- hsa-miR-5692c
- hsa-miR-574-5p
- hsa-miR-6086
- hsa-miR-6134
- hsa-miR-620
- hsa-miR-632
- hsa-miR-654-5p
- hsa-miR-655-3p
- hsa-miR-655-5p
- hsa-miR-6745
- hsa-miR-6748-5p
- hsa-miR-6754-5p
- hsa-miR-6756-5p
- hsa-miR-6757-5p
- hsa-miR-6758-3p
- hsa-miR-6766-5p
- hsa-miR-6769a-5p
- hsa-miR-6769b-5p
- hsa-miR-6808-5p
- hsa-miR-6809-3p
- hsa-miR-6833-3p
- hsa-miR-6855-3p
- hsa-miR-6857-3p
- hsa-miR-6867-5p
- hsa-miR-6873-3p
- hsa-miR-6880-5p
- hsa-miR-6888-3p
- hsa-miR-6893-5p
- hsa-miR-7162-3p
- hsa-miR-7515
- hsa-miR-8084
- hsa-miR-892c-3p
- hsa-miR-940
- hsa-miR-9500
